tRNA wobble adenosine to inosine editing (GO:0002100)
Homo sapiens, miEAA, GO Annotations indirect mature

microRNAs (48):
- hsa-miR-623
- hsa-miR-6739-3p
- hsa-miR-8068
- hsa-miR-520e-3p
- hsa-miR-17-5p
- hsa-miR-520c-3p
- hsa-miR-6867-5p
- hsa-miR-5011-5p
- hsa-miR-642b-5p
- hsa-miR-147a
- hsa-miR-211-5p
- hsa-miR-548t-5p
- hsa-miR-372-3p
- hsa-miR-574-5p
- hsa-miR-204-5p
- hsa-miR-20b-5p
- hsa-miR-302c-3p
- hsa-miR-548aa
- hsa-miR-520a-3p
- hsa-miR-5006-3p
- hsa-miR-302e
- hsa-miR-302a-3p
- hsa-miR-6505-3p
- hsa-miR-8485
- hsa-miR-5010-3p
- hsa-miR-302d-3p
- hsa-miR-1277-5p
- hsa-miR-302b-3p
- hsa-miR-106b-5p
- hsa-miR-548az-5p
- hsa-miR-548ap-3p
- hsa-miR-4735-5p
- hsa-miR-4799-5p
- hsa-miR-373-3p
- hsa-miR-548t-3p
- hsa-miR-520b-3p
- hsa-miR-190a-3p
- hsa-miR-520d-3p
- hsa-miR-223-5p
- hsa-miR-375-3p
- hsa-miR-519d-3p
- hsa-miR-526b-3p
- hsa-miR-6083
- hsa-miR-4755-5p
- hsa-miR-6818-5p
- hsa-miR-106a-5p
- hsa-miR-20a-5p
- hsa-miR-93-5p
